Leo1 (Leo1, Paf1/RNA polymerase II complex component)
Mus musculus, TransmiR v3, ChIP-seq

Level 1: binding at a predicted promoter (6):
mmu-mir-101c, mmu-mir-1894, mmu-mir-1938, mmu-mir-6236, mmu-mir-6899, mmu-mir-7b

Level 2: binding at a promoter supported by high-throughput data (5):
mmu-mir-1947 mmu-mir-692-2 mmu-mir-692-3 mmu-mir-6952 mmu-mir-7070
